Organism: Gallus gallus
Source: Gene Ontology annotations
Aspect: biological process
Evidence codes: IBA biological aspect of ancestor; IEA electronic annotation

Genes annotated directly (3):
- TDG (thymine DNA glycosylase): involved in, IEA
- OGG1 (8-oxoguanine DNA glycosylase): involved in, IBA
- NTHL1 (nth like DNA glycosylase 1): involved in, IEA; IBA

Further genes annotated to more specific terms (1):
UNG

GO term: base-excision repair, AP site formation
The formation of an AP site, a deoxyribose sugar with a missing base, by DNA glycosylase which recognizes an altered base in DNA and catalyzes its hydrolytic removal. This sugar phosphate is the substrate recognized by the AP endonuclease, which cuts the DNA phosphodiester backbone at the 5' side of the altered site to leave a gap which is subsequently repaired.
Identifier: GO:0006285
Parent terms: is a DNA metabolic process; part of base-excision repair
Child terms with annotated genes: base-excision repair, AP site formation via deaminated base removal (1)
